# malate dehydrogenase (decarboxylating) (NAD+) activity

Organism: Xenopus tropicalis
Source: Gene Ontology annotations
Aspect: molecular function
Evidence codes: IEA electronic annotation

Catalysis of the reaction: (S)-malate + NAD+ = pyruvate + CO2 + NADH.

Genes annotated directly (1):
- me2 (malic enzyme 2, NAD(+)-dependent, mitochondrial): enables, IEA

Identifier: GO:0004471
Synonyms: malate dehydrogenase (oxaloacetate-decarboxylating) activity
Parent terms: is a malic enzyme activity; is a oxidoreductase activity, acting on the CH-OH group of donors, NAD or NADP as acceptor
